Organism: Homo sapiens
Source: Enrichr library DepMap CRISPR GeneDependency CellLines 2023
Set type: genes whose CRISPR knockout reduces the fitness of a cancer cell line
Resource: https://depmap.org/

Genes (448):
FAM50A, MRPL11, CDK6, TGIF1, TBL1XR1, COG6, MRPL20, NSMCE1, ITM2B, HAPSTR1, CCDC43, ARF6, PCNX3, RSAD1, CORO6, C6orf136, MRPL12, CTC1, TSPYL5, GTF3C6, CUL4A, TAF11, RPRD1B, BARD1, LENG1,
HDGFL2, UBE2Z, KRTAP5-3, RAD51B, ARHGAP29, BIRC6, SIVA1, EIF3L, YEATS2, MIOS, VPS4B, MED10, PAQR6, PHF12, CNOT2, ATP5ME, EGR2, HNRNPUL2, DLST, FASTKD5, PIK3R4, BRD1, RTRAF, GRHL2, WDR48,
COIL, CNOT9, MRPL24, ANKRD49, ADNP, TIPARP, MRPS28, KMT2B, DNAJB6, CHD1, COX10, NDUFA2, POLR1G, GOLGA6D, COA7, DET1, RARG, STAT5A, LAMTOR4, PIK3CA, FOXM1, PC, TCF7L2, PRAMEF18, SLC25A26,
NAA30, COP1, SCO2, SHLD2, H2AC8, TAF1D, CDH1, MBTD1, KCTD5, APH1A, ATP2B1, NDUFAF7, EIF5AL1, UQCC3, ORC3, NFU1, CMIP, UBE2V1, MARK2, NAA38, SMIM3, PPP6C, NDUFA13, PRUNE1, ICE2,
RARS2, NDUFS7, TROAP, REV3L, USE1, MRPL48, C1D, CCNF, PDHA1, EAF1, MRPL50, CCDC12, MAEA, MRPS35, TNPO1, TIMMDC1, COA6, ATP5PO, NDUFAF3, COA5, GRK2, TP73, TRIP13, PTK2, HEXIM1,
EIF5B, RFWD3, GART, RB1CC1, BRMS1, MRE11, DPH1, HSD17B10, NAF1, MIX23, FH, DICER1, NFRKB, IBA57, KRABD5, GON4L, CPD, ACACA, INTS14, TP53, SCYL1, GLRX5, SLC6A8, TADA3, ERCC4,
SDHB, ZNF593, PARS2, RNF40, INTS15, TEFM, LCMT1, TM7SF2, ZCCHC7, HOXD13, KLF16, RAB6A, FARS2, KLF5, AARS2, DRAP1, ATXN7L3, VCL, RAB11A, TXNRD1, UQCRQ, H3C4, ISCA1, KIF18B, SPAG5,
NFYA, C2orf69, STARD7, ADAT3, RAB10, RCC1L, GDI2, SAMD4B, COG2, SERF2, HNRNPA0, VMA21, MRPL40, RSPH9, UBE2H, SLC3A2, MRPL46, PYURF, C1QBP, ADSS2, C3orf38, FURIN, VWCE, ECSIT, MSL1,
YAP1, NDUFS2, NDUFA1, NDE1, NASP, PSENEN, ENO1, MRPL17, RTN4IP1, EHBP1L1, MRPL19, KAT7, GPATCH1, ERAL1, DHX35, RAB35, NDUFB11, DHX40, NDUFA6, GLUL, ID1, NDUFV1, MT2A, TPRKB, ZNF236,
TAF13, CYC1, GOLGA6L6, SEC62, NXT1, GMNN, NACC1, PPA2, SLC7A5, MRPS6, XPR1, IMPDH2, DPH6, ARHGAP11A, STX4, SLIRP, BCS1L, MTF1, ATAD5, CHD8, MRPL9, GRSF1, CIT, PFAS, BAP1,
SUCLA2, PTDSS1, PRDX2, NDUFB4, TACC3, DLD, ITGB5, PRRC2A, KIF22, MRPS26, ARID2, RICTOR, RXRA, MRPL18, SLC25A38, ZNF91, USP1, PPARG, DOCK5, NDUFA8, TMEM242, MRPL28, CCDC137, TRMT10C, NDUFS1,
COG4, TWNK, EFR3A, RHOA, STN1, ILK, OR7G2, PRCC, IGF1R, COX11, MARCHF5, KEAP1, NUTM2A, CDC42SE1, MCMBP, BTAF1, TSEN34, ATXN10, SETDB1, LLPH, WDR26, YPEL1, XRCC2, LIAS, ARID1A,
DPY30, CSDE1, DHX30, KRAS, CCNC, GET1, RRAGA, METTL17, OR4C46, NDUFB8, COXFA4, CTNNB1, WAC, TUBB4B, GFM1, VEZF1, KIAA1143, MT1G, MRPS27, NDUFA5, ACTR5, TIPRL, PSMG1, TEAD1, NDUFB2,
MRPL51, VPS4A, LRRC37A2, POLR3D, EXOC8, KRTAP9-6, WDR73, AIFM1, MED23, COX5B, COX4I1, RABIF, ZC3H3, ATP5MG, NDUFA3, TENT4B, IDH3A, COA3, TMEM167A, NR2C2AP, PKN2, JMJD6, ATP5PF, MLX, FASN,
TLN1, CYB5R4, NDUFB6, KCNC4, RGP1, SP1, DUXA, NCKAP1, UQCR10, FAM120A, MYBL2, AURKAIP1, ZNF622, WARS2, PI4KB, EHMT2, SIGLEC11, TSC22D2, RPRD2, OST4, RNH1, INTS13, MRPL16, NCOA4, TRMT61A,
CPAMD8, H3C7, NDUFA10, POLR1D, POT1, UFM1, POLG2, MRPS7, MTRF1L, PNKP, IRS2, CDC25A, UQCRB, PIAS1, FRG2C, NDUFC1, TSLIG3B, ZFC3H1, MED24, SNRNP48, MANF, BRAT1, MRPS25, CTNNA1, PPME1,
DNLZ, TRMT6, MDH2, HCCS, LAGE3, PTP4A2, CRYGD, VPS16, YME1L1, EPOP, HNF1B, PRORP, C2CD4D, COX6C, FBXO11, SLC25A19, TEN1, SSX5, TFPT, SLX9, COX6B1, PDHB, CITED4, KRTAP5-1, RELA,
AQP7, SLC39A10, DDRGK1, CUL2, PPP6R3, USP32, NDUFB5, NDUFAF4, PLEKHM1, SCNM1, TSC2, VEZT, TRIM61, ESCO2, NDUFV2, COASY, DROSHA, ZNF658, QRSL1, PTMS, C18ORF21, ITGAV, MRPS18B

Set: JVE-253
